Disease: Unconscious State
Species: Homo sapiens
Database: DisGeNET, all sources
UMLS: C0041657
Class: Finding

Score 0.3 or more (2):
CCK, TRH

Score 0.1 to 0.3 (11):
ACADM, CPT1A, GK, KCNE1, KCNQ1, NAB2, PTEN, STAT6, COG6, SLC19A3, NAGS
